# hereditary spastic paraplegia 74

Organism: Homo sapiens
Source: Alliance of Genome Resources disease annotations
Evidence codes: IAGP association of genotype and phenotype

A hereditary spastic paraplegia that has material basis in mutation in the IBA57 gene on chromosome 1q42.

Associated genes (1):
- IBA57 (iron-sulfur cluster assembly factor IBA57): implicated, IAGP

Identifier: DOID:0110819
Synonyms: autosomal recessive spastic paraplegia 74; SPG74
Parent terms: is a autosomal recessive disease; is a hereditary spastic paraplegia
